Disease: long QT syndrome 11
Species: Homo sapiens
Database: Rat Genome Database disease ontology annotations
Description: A long QT syndrome that has material basis in dominant inheritance of mutation in the AKAP9 gene on chromosome 7q21.2.
Identifier: DOID:0110652
Synonyms: AKAP9-RELATED CONDITION; LQT11
Parent terms: is a autosomal dominant disease; is a long QT syndrome
Evidence codes: EXP inferred from experiment; IAGP association of genotype and phenotype

Genes annotated directly (1):
- AKAP9 (A-kinase anchoring protein 9): EXP from CTD; IAGP from ClinVar; IAGP from OMIM; 8 more
